Organism: Mus musculus
Source: miEAA, TransmiR Transcription factors precursor

microRNAs (1):
- mmu-mir-6236

microRNA set: Ogt
